Organism: Mus musculus
Source: miEAA, GO Annotations indirect mature

microRNAs (37):
mmu-miR-344f-5p mmu-miR-106b-5p mmu-miR-149-5p mmu-miR-340-5p mmu-miR-466h-5p mmu-miR-181a-5p mmu-miR-694 mmu-miR-669m-5p mmu-miR-466i-5p mmu-miR-504-5p mmu-miR-669n mmu-miR-224-5p mmu-miR-30e-5p mmu-miR-741-3p mmu-miR-466k mmu-miR-1903 mmu-miR-425-5p mmu-miR-466d-5p mmu-miR-324-3p mmu-miR-466m-5p mmu-miR-207 mmu-miR-875-3p mmu-miR-3971 mmu-miR-466j mmu-miR-455-3p
mmu-miR-3108-5p mmu-miR-5101 mmu-miR-138-5p mmu-miR-301b-3p mmu-miR-466l-5p mmu-miR-709 mmu-miR-150-5p mmu-miR-125b-2-3p mmu-miR-466n-5p mmu-miR-22-3p mmu-miR-218-5p mmu-miR-592-5p

microRNA set: Schwann cell differentiation (GO:0014037)
